Set: PDZ
Species: Homo sapiens
Database: Enrichr library Pfam InterPro Domains
Set type: genes whose proteins contain a domain or belong to a family
Resource: ftp://ftp.ebi.ac.uk/pub/databases/interpro/

Genes (131):
AFDN, AHNAK, AHNAK2, APBA1, APBA2, APBA3, ARHGAP21, ARHGEF11, ARHGEF12, CASK, CNKSR2, CNKSR3, CYTIP, DLG1, DLG2, DLG3, DLG5, DVL2, DVL3, ERBIN, FRMPD1, FRMPD2, FRMPD2B, FRMPD3, FRMPD4,
GIPC1, GIPC2, GIPC3, GOPC, HTRA1, HTRA2, HTRA3, HTRA4, IL16, IPR001478, LDB3, LIMK1, LIMK2, LIN7A, LIN7B, LIN7C, LMO7, LNX1, LNX2, LRRC7, MAGI1, MAGI2, MAGI3, MAGIX, MAST1,
MAST2, MAST3, MAST4, MPP1, MPP2, MPP3, MPP4, MPP7, MYO18A, NHERF1, NHERF2, NHERF4, NOS1, PALS1, PALS2, PARD3, PARD3B, PARD6A, PARD6B, PARD6G, PATJ, PDLIM1, PDLIM2, PDLIM3, PDLIM4,
PDLIM5, PDLIM7, PDZD11, PDZD2, PDZD4, PDZD7, PDZD8, PDZD9, PDZK1, PDZRN3, PDZRN4, PICK1, PPP1R9A, PPP1R9B, PREX1, PRX, PTPN13, PTPN3, PTPN4, RADIL, RAPGEF2, RAPGEF6, RGS12, RGS3, RHPN1,
RIMS1, RIMS2, SCRIB, SDCBP, SDCBP2, SHANK1, SHANK2, SHROOM2, SHROOM4, SIPA1, SIPA1L1, SIPA1L2, SIPA1L3, SNTA1, SNTB1, SNTB2, SNTG1, SNTG2, SNX27, STXBP4, SYNJ2BP, SYNPO2, SYNPO2L, TAMALIN, TAX1BP3,
TIAM1, TIAM2, TJP1, TJP2, USH1C, WHRN
